PI3K/AKT signalling
Homo sapiens, Enrichr library BioPlanet 2019

Set type: genes taking part in a curated pathway
Resource: https://tripod.nih.gov/bioplanet/

Genes (9):
- NTRK1 (neurotrophic receptor tyrosine kinase 1)
- AKT1 (AKT serine/threonine kinase 1)
- PDPK1 (3-phosphoinositide dependent protein kinase 1)
- RICTOR (RPTOR independent companion of MTOR complex 2)
- THEM4 (thioesterase superfamily member 4)
- RHOA (ras homolog family member A)
- MLST8 (MTOR associated protein MLST8)
- TRIB3 (tribbles pseudokinase 3)
- MTOR (mechanistic target of rapamycin kinase)
